inner layer of spore wall
Schizosaccharomyces pombe, Gene Ontology annotations

Either of the two innermost layers of the spore wall, as described in Saccharomyces.

Identifier: GO:0005632
Parent terms: is a cellular anatomical structure; part of ascospore wall
Aspect: cellular component
Evidence codes: IDA direct assay

Genes annotated directly (1):
- rgf2 (RhoGEF for Rho1 Rgf2): is active in, IDA PMID:19189958
